histone acetyltransferase activity (GO:0004402)
Drosophila melanogaster, FlyEnrichr library GO Molecular Function 2018

Set type: genes annotated to a Gene Ontology molecular function

Genes (47):
tth Gas41 Hat1 Spt7 Polr2D Ing3 wda Hcf Atac2 CG8677 Tip60 Elp4 Taf9 Taf10b Atac3 Chrac-14 Ada2a MRG15 rept wds mof e(y)3 Gcn5 Atac1 YL-1
Taf1 Ada1-2 Ada1-1 E(Pc) D12 NC2beta Rcd1 chm Nipped-A dom Spt3 nej Taf12 Naa60 pont Naa40 Ada2b Sgf29 Ada3 d4 enok CG1894
